Organism: Mus musculus
Source: Enrichr library Mouse Gene Atlas
Set type: genes expressed above or below average in a tissue or tissue sample
Resource: http://biogps.org/downloads/

Genes (264):
2810416G20Rik, 2810433D01Rik, 3300002I08Rik, 4921520E09Rik, 4930570E01Rik, 4933430L12Rik, Abi3bp, Adam12, Adam23, Adamts2, Adamtsl1, AI480653, AI606473, Alx1, Angptl1, Angptl4, Antxr1, Arhgap28, Arsi, Arsk, Artn, Asap3, Aspn, Atraid, Avpr1a,
B3gnt9, Bdkrb1, Bet1l, Bgn, Bicc1, Bmper, Boc, C130021I20Rik, C1qtnf2, C1qtnf3, C1qtnf6, C1qtnf7, Cacna2d1, Calhm5, Capn6, Casp12, Ccn5, Cdh11, Cdk7, Cercam, Chrdl1, Clec11a, Clmp, Cnmd, Col10a1,
Col11a1, Col11a2, Col12a1, Col14a1, Col1a1, Col1a2, Col26a1, Col5a2, Col8a1, Col8a2, Col9a2, Colec12, Comp, Coxfa4l2, Cpxm1, Cpxm2, Cpz, Crispld1, Crtap, Cstad, Cthrc1, Cxcl12, Cyp1b1, D13Ertd787e, Dmp1,
Draxin, Dsel, Ecrg4, Edil3, Ednra, Egfl6, Lbp, Emilin1, Epha3, Ephb2, Epyc, Fam114a1, Fbn1, Fbxo3, Fcgrt, Fgf23, Fkbp14, Fkbp7, Fkbp9, Flrt2, Fmod, Fndc1, Fstl1, Fzd1, Fzd8,
Galr2, Gas6, Gdf10, Glt8d2, Gng8, Golga3, Gpc6, Gprasp3, Gpx7, Gpx8, Gtf2i, Gulp1, Gxylt2, H19, H1f2, Hapln1, Hhat, Hoxa3, Ibsp, Ifitm5, Igdcc4, Igf1, Igf2, Igfbp4, Ikbip,
Il17d, Il33, Il34, Il6st, Islr, Ism1, Itga10, Itgb5, Itgbl1, Kcne4, Kcns1, Kdelr3, Lama4, Lgr5, Lix1l, LOC552880, Lox, Loxl1, Lpar1, Lrp6, Lrrn4cl, Ltbp2, Lum, Marcks, Matn2,
Matn4, Mbtps1, Mdfi, Mdga1, Mdk, Megf6, Meox2, Mettl21a, Mfap2, Mfap4, Mfap5, Mgp, Mkx, Mmp13, Mmp14, Mmp16, Mmp2, Mmp23, Mmp3, Mrc2, Mrgprf, Mxra8, Mypop, Ndnf, Npr3,
Nudt6, Ogn, Olfml1, Olfml3, Omd, Id3, P3h1, P3h3, P4ha3, Panx3, Pax1, Pcolce, Pcsk5, Pdgfd, Pdgfrl, Pdrg1, Pi15, Ccn3, Podn, Pofut4, Poglut3, Postn, Ppic, Prelp, Pros1,
Prrg2, Prrx1, Prrx2, Ptgis, Purg, Pygo1, Rcn1, Rcbtb2, Rcn3, Rflna, Rgs3, Rnft1, Rspo3, S1pr3, Scara3, Scarf2, Sema3c, Sema3d, Serpinf1, Serpinh1, Sertad4, Sfrp1, Sfrp2, Sh3d19, Slc2a10,
Slc35a2, Slc38a10, Smoc2, Sparc, Spats2l, Srpx, Srpx2, Stn1, Susd5, Svep1, Tbl1xr1, Tgfbr2, Thbs1, Thbs2, Timp2, Tmem119, Tmem127, Tmem17, Tnmd, Tpbg, Tspan6, Tssk4, Twist1, Ubfd1, Ubtd2,
Vasn, Vcam1, Vegfd, Vkorc1, Wls, Wrnip1, Zbtb2, Zcchc24, Zfp354c, Zfp449, Zfp521, Zfp747l1, Zic4, Zpbp

Set: osteoblast day21
